# regulation of cell cycle switching, mitotic to meiotic cell cycle

Organism: Candidozyma auris
Source: Gene Ontology annotations
Aspect: biological process
Evidence codes: IEA electronic annotation

Any process that modulates the frequency, rate, or extent of mitotic to meiotic cell cycle switching, the process in which a cell switches cell cycle mode from mitotic to meiotic division.

Genes annotated directly (1):
- B9J08_002497: acts upstream of or within, IEA

Further genes annotated to more specific terms (2):
- B9J08_001138
- B9J08_005567

Identifier: GO:0110044
Parent terms: is a regulation of mitotic cell cycle; is a regulation of cell cycle process; is a regulation of meiotic cell cycle
Regulates: regulates cell cycle switching, mitotic to meiotic cell cycle
Child terms with annotated genes: negative regulation of cell cycle switching, mitotic to meiotic cell cycle (3)
